# meconium aspiration syndrome

Organism: Rattus norvegicus
Source: Alliance of Genome Resources disease annotations
Evidence codes: IEA electronic annotation; IEP expression pattern; IMP mutant phenotype

A lung disease that is characterized by a newborn breathing in a mixture of meconium and amniotic fluid into the lungs around the time of delivery.

Associated genes (6):
- Agtr2 (angiotensin II receptor, type 2): implicated, IMP PMID:14605247
- Atf2 (activating transcription factor 2): implicated via orthology, IEA based on Atf2 (Mmu)
- Agt (angiotensinogen): marker, IEP PMID:14605247
- Scgb1a1 (secretoglobin family 1A member 1): marker via orthology, IEA based on SCGB1A1 (Hsa)
- Ptgs2 (prostaglandin-endoperoxide synthase 2): marker, IEP PMID:12621123
- Nos2 (nitric oxide synthase 2): marker, IEP PMID:12621123

Identifier: DOID:11049
Synonyms: meconium aspiration; meconium inhalation; neonatal aspiration of meconium
Parent terms: is a syndrome; is a Lung Injury; is a Fetal Diseases; is a Infant, Newborn, Diseases; is a Respiration Disorders
